Organism: Homo sapiens
Source: Harmonizome dataset GAD Gene-Disease Associations
Set type: disease
Association: gene-disease associations curated from genetic association studies
Measurement: genetic association by data aggregation from genome-wide association and other genetic association studies

Genes (1):
PRNP

Gene set: prion disease
A group of genetic, infectious, or sporadic degenerative human and animal nervous system disorders associated with abnormal PRIONS. These diseases are characterized by conversion of the normal prion protein to an abnormal configuration via a post-translational process. In humans, these conditions generally feature DEMENTIA; ATAXIA; and a fatal outcome. Pathologic features include a spongiform encephalopathy without evidence of inflammation. The older literature occasionally refers to these as unconventional SLOW VIRUS DISEASES. (From Proc Natl Acad Sci USA 1998 Nov 10;95(23):13363-83) (Experimental Factor Ontology, EFO_0004720)
